GO term: circadian temperature homeostasis
Species: Mus musculus
Database: Gene Ontology annotations
Description: Any homeostatic process in which an organism modulates its internal body temperature at different values with a regularity of approximately 24 hours.
Identifier: GO:0060086
Synonyms: circadian thermoregulation
Parent terms: is a temperature homeostasis; is a circadian rhythm
Aspect: biological process
Evidence codes: IMP mutant phenotype

Genes annotated directly (4):
- Tnfrsf11a (tumor necrosis factor receptor superfamily, member 11a, NFKB activator): involved in, IMP PMID:19940926
- Ces1d (carboxylesterase 1D): acts upstream of or within, IMP (happens during response to cold) PMID:30862682
- Nr1d1 (nuclear receptor subfamily 1, group D, member 1): involved in, IMP PMID:24162845
- Egr1 (early growth response 1): involved in, IMP PMID:29138967
